# ABalappppaa

Organism: Caenorhabditis elegans
Source: Alliance of Genome Resources curated wild-type expression

embryonic cell

Genes expressed here (2):
- elt-6 (Transcription factor elt-6): (Nematoda Life Stage, in situ reporter) PMID:11532911
- egl-18 (Putative transcription factor egl-18): (Nematoda Life Stage, in situ reporter) PMID:11532911

Identifier: WBbt:0006522
Parent terms: is a embryonic cell
